Gene list: BIOCARTA_LEPTIN_PATHWAY
Species: Homo sapiens
Database: MSigDB 2026.2.Hs, BioCarta pathways
Description: Reversal of Insulin Resistance by Leptin. The insulin resistance of type II diabetes appears to be caused in part by the presence of high levels of lipids in cells such as skeletal muscle where this would not normally be found. The presence of excess lipid stores in skeletal muscle cells interferes with energy metabolism, impairing glucose oxidation and insulin response. Skeletal muscle is one of the primary glucose-consuming tissues, giving it a central role in insulin resistance. The increased risk of diabetes associated with obesity may be caused by increased lipid deposits in skeletal muscle and liver, creating insulin resistance. Leptin is a peptide hormone secreted by adipose tissue that has been associated with many processes. One of the target tissues of leptin is the hypothalamus where it can act to regulate feeding behavior and metabolism. Another leptin target is skeletal muscle. Activation of leptin signaling in skeletal muscle activates the AMP-activated protein kinase (AMP-kinase), known to play a key role in signaling in response to nutrients throughout evolution. AMPK phosphorylates and inactivates the enzyme ACC, acetyl-CoA carboxylase. ACC catalyzes the production of malonyl-CoA from acetyl-CoA. Malonyl-CoA in turn is an inhibitor of the import of fatty acids into mitochondria by carnitine palmitoyl-transferase I for oxidation and energy production. In the presence of leptin, AMPK is activated, ACC is inhibited, and malonyl-CoA levels fall, increasing the oxidation of fatty acids and reducing the lipid content of cells. The reduced lipid content in skeletal muscle allows insulin signaling and glucose consumption to return to their normal levels, reducing insulin resistance.

Members (11):
- ACACA (acetyl-CoA carboxylase alpha)
- CPT1A (carnitine palmitoyltransferase 1A)
- LEP (leptin)
- LEPR (leptin receptor)
- PRKAA1 (protein kinase AMP-activated catalytic subunit alpha 1)
- PRKAA2 (protein kinase AMP-activated catalytic subunit alpha 2)
- PRKAB1 (protein kinase AMP-activated non-catalytic subunit beta 1)
- PRKAB2 (protein kinase AMP-activated non-catalytic subunit beta 2)
- PRKAG1 (protein kinase AMP-activated non-catalytic subunit gamma 1)
- PRKAG2 (protein kinase AMP-activated non-catalytic subunit gamma 2)
- PRKAG3 (protein kinase AMP-activated non-catalytic subunit gamma 3)
